Phenotype: support cell of the dorsal bipolar dendritic cell
Species: Drosophila melanogaster
Database: FlyBase phenotype annotations (phenotypic class, or the anatomical structure affected)
Description: Glial cell that acts as a support cell for the embryonic/larval dorsal bipolar neuron.
Identifier: FBbt:00001318
Synonyms: DBD support glia; DBDG; SDBP
Parent terms: is a CNS glial cell

Genes whose perturbation gives this phenotype (3):
- gcm (glial cells missing): gcm<ΔP1> PMID:7553843
- morgue (modifier of rpr and grim, ubiquitously expressed): morgue<unspecified> (embryonic stage 16) PMID:21302253
- N (Notch): N<55e11> PMID:11973271
